Organism: Homo sapiens
Source: Probes & Drugs

Targets (4):
- AMPC: biochemical pActivity 4.05
- TP53 (tumor protein p53): biochemical pActivity 4.75
- MAPT (microtubule associated protein tau): biochemical pActivity 5.45
- LMNA (lamin A/C): biochemical pActivity 5.45

Compound: PD233161
